opioid peptide activity
Gallus gallus, Gene Ontology annotations

Naturally occurring peptide that is an opioid (any non-alkaloid having an opiate-like effect that can be reversed by naloxone or other recognized morphine antagonist). These include Leu- and Met-enkephalin, dynorphin and neoendorphin, alpha, beta, gamma and delta endorphins formed from beta-lipotropin, various pronase-resistant peptides such as beta casamorphin, and other peptides whose opiate-like action seems to be indirect.

Identifier: GO:0001515
Parent terms: is a receptor ligand activity
Aspect: molecular function
Evidence codes: IBA biological aspect of ancestor

Genes annotated directly (3):
- PDYN (prodynorphin): enables, IBA
- PENK (proenkephalin): enables, IBA
- PNOC (prepronociceptin): enables, IBA
